# Tourettes Disorder

Organism: Homo sapiens
Source: Enrichr library MAGMA Drugs and Diseases
Set type: genes mapped to variants associated with a trait
Resource: https://github.com/nybell/drugsets/tree/main/DATA/GENESETS

Genes (71):
- SIGMAR1 (sigma receptor chaperone 1)
- CYP3A4 (cytochrome P450 family 3 subfamily A member 4)
- AR (androgen receptor)
- KCNH2 (potassium voltage-gated channel subfamily H member 2)
- HTR3A (5-hydroxytryptamine receptor 3A)
- EPM2A (EPM2A glucan phosphatase, laforin)
- HRH1 (histamine receptor H1)
- EIF2AK4 (eukaryotic translation initiation factor 2 alpha kinase 4)
- NPY (neuropeptide Y)
- ARID5B (AT-rich interaction domain 5B)
- HOMER1 (homer scaffold protein 1)
- MAPK14 (mitogen-activated protein kinase 14)
- RTKN2 (rhotekin 2)
- TAC1 (tachykinin precursor 1)
- RGS2 (regulator of G protein signaling 2)
- ZIC4 (Zic family zinc finger 4)
- DRD4 (dopamine receptor D4)
- CNR1 (cannabinoid receptor 1)
- MAOB (monoamine oxidase B)
- GRIK4 (glutamate ionotropic receptor kainate type subunit 4)
- AKAP13 (A-kinase anchoring protein 13)
- GRIA1 (glutamate ionotropic receptor AMPA type subunit 1)
- CAMK2G (calcium/calmodulin dependent protein kinase II gamma)
- DRD1 (dopamine receptor D1)
- ANPEP (alanyl aminopeptidase, membrane)
- SLC2A4 (solute carrier family 2 member 4)
- GRIN1 (glutamate ionotropic receptor NMDA type subunit 1)
- LDLR (low density lipoprotein receptor)
- TP53 (tumor protein p53)
- HTR2A (5-hydroxytryptamine receptor 2A)
- MC4R (melanocortin 4 receptor)
- SLC6A3 (solute carrier family 6 member 3)
- MTOR (mechanistic target of rapamycin kinase)
- DPP6 (dipeptidyl peptidase like 6)
- NKX6-1 (NK6 homeobox 1)
- SLC1A1 (solute carrier family 1 member 1)
- HTR2B (5-hydroxytryptamine receptor 2B)
- DRD5 (dopamine receptor D5)
- CACNA1C (calcium voltage-gated channel subunit alpha1 C)
- COMT (catechol-O-methyltransferase)
- DLG4 (discs large MAGUK scaffold protein 4)
- DRD2 (dopamine receptor D2)
- CYP2D6 (cytochrome P450 family 2 subfamily D member 6 (gene/pseudogene))
- RYR1 (ryanodine receptor 1)
- SLC6A4 (solute carrier family 6 member 4)
- TOR1A (torsin family 1 member A)
- HTR2C (5-hydroxytryptamine receptor 2C)
- KCNH1 (potassium voltage-gated channel subfamily H member 1)
- HTR1D (5-hydroxytryptamine receptor 1D)
- GMNN (geminin DNA replication inhibitor)
- DTNBP1 (dystrobrevin binding protein 1)
- BDNF (brain derived neurotrophic factor)
- HSPA4 (heat shock protein family A (Hsp70) member 4)
- HTR1A (5-hydroxytryptamine receptor 1A)
- NTS (neurotensin)
- ANKK1 (ankyrin repeat and kinase domain containing 1)
- NR4A1 (nuclear receptor subfamily 4 group A member 1)
- HSPG2 (heparan sulfate proteoglycan 2)
- IL1RN (interleukin 1 receptor antagonist)
- DRD3 (dopamine receptor D3)
- ABCB1 (ATP binding cassette subfamily B member 1)
- FAAH (fatty acid amide hydrolase)
- HTR3E (5-hydroxytryptamine receptor 3E)
- CYP3A5 (cytochrome P450 family 3 subfamily A member 5)
- PLEKHA6 (pleckstrin homology domain containing A6)
- GRIN2A (glutamate ionotropic receptor NMDA type subunit 2A)
- NT5E (5'-nucleotidase ecto)
- HTR7 (5-hydroxytryptamine receptor 7)
- GRIN2B (glutamate ionotropic receptor NMDA type subunit 2B)
- SLC6A5 (solute carrier family 6 member 5)
- ABCB5 (ATP binding cassette subfamily B member 5)
